regulation of meiosis I (GO:0060631)
Homo sapiens, miEAA, GO Annotations indirect mature

microRNAs (11):
hsa-miR-3662, hsa-miR-7848-3p, hsa-miR-664a-3p, hsa-miR-1180-5p, hsa-miR-3163, hsa-miR-4750-3p, hsa-miR-4753-3p, hsa-miR-6809-3p, hsa-miR-6832-3p, hsa-miR-7114-3p, hsa-miR-590-5p
